GOBP_REGULATION_OF_KINASE_ACTIVITY
Mus musculus, MSigDB 2026.2.Mm, GO biological process

regulation of kinase activity

Exact source: GO:0043549

Members (393):
Abi1, Abi2, Abi3, Acp4, Adar, Adarb1, Adcy10, Adcy8, Adcyap1, Adipoq, Adnp, Adora2a, Agap2, Ager, Agt, Agtr1a, Aida, Ajuba, Akap13, Akt1s1, Als2, Angpt1, Ankrd54, Apc, Arhgef5,
Axin1, Axin2, Bccip, Blm, C1qtnf9, Cab39, Cacul1, Calca, Camkk1, Camkk2, Capzb, Card10, Casp3, Cass4, Cav1, Cav3, Ccdc88a, Ccnb1, Ccny, Ccnyl1, Cd300a, Cdc25b, Cdc6, Cdk12, Cdk5,
Cdk5r1, Cdk5r2, Cdk5rap1, Cdk5rap2, Cdk5rap3, Cdkn1a, Cdkn1b, Cdkn2a, Cdkn2c, Ceacam1, Cemip, Cenpe, Cep43, Cep85, Chmp6, Chp1, Chrna3, Chrna7, Cib1, Cimap3, Cops8, Coro1c, Cox11, Cripto, Csf1,
Csf1r, Csk, Cxcr2, Dab1, Dab2, Dag1, Dapk1, Daxx, Dbndd2, Ddr2, Deptor, Dlg1, Dnaja1, Dnajc3, Dok7, Drd1, Drd2, Drd5, Dstyk, Dtnbp1, Dusp10, Dusp12, Dusp7, Dvl2, Ect2,
Eef1a2, Egf, Emp2, Epm2a, Epo, Erbb2, Ereg, Errfi1, Etaa1, Ezh2, Fabp4, Fbxo7, Fcer1a, Fem1a, Fgd2, Fgd4, Fgf1, Fgf18, Fgf2, Fgfr1, Fgr, Firrm, Flt1, Fzd4, Fzd5,
Fzd8, Gab1, Gadd45a, Gadd45b, Gadd45g, Garem1, Gas6, Gckr, Ggnbp2, Ghr, Gpr39, Gprc5a, Gprc5b, Gsk3b, Gskip, Gstp1, Gstp2, Hgs, Higd1a, Hipk3, Hmga2, Hmgcr, Hnf1a, Hnf4a, Hnrnpu,
Hsp90ab1, Hsph1, Htr2a, Igf1, Ighe, Igtp, Il1b, Il1rn, Il3, Il6, Ilk, Inca1, Inppl1, Ip6k2, Iqgap1, Irgm1, Irgm2, Itgb1bp1, Itgb3, Jak2, Jtb, Kat2b, Kif14, Kit, Kitl,
Kras, Ksr1, Large1, Lats1, Lats2, Ldb1, Ldb2, Lep, Lilra5, Lime1, Lmo4, Lrp8, Ltf, Lyn, Maged1, Magi3, Map2k1, Map2k2, Map2k3, Map2k6, Map3k1, Map3k10, Map3k11, Map3k4, Map3k5,
Map3k7, Map4k2, Mapk7, Mapk8ip1, Mapk8ip3, Mcph1, Men1, Mettl13, Mfsd8, Midn, Mllt1, Mmd, Mmd2, Mrnip, Mst1, Mst1r, Mstn, Mt3, Mtor, Nedd9, Nek10, Nek7, Nf1, Nf2, Nherf1,
Nhlrc1, Nlrc5, Nolc1, Notch2, Nox4, Npm1, Nppa, Nprl2, Nrbf2, Nrg1, Nup62, P2rx7, Paqr3, Pcp4, Pdcd10, Pdcd4, Pdgfb, Pdgfc, Pdgfrb, Pfkfb1, Pibf1, Pik3ca, Pik3cg, Pik3r5, Pik3r6,
Pim1, Pkia, Pkib, Pkig, Pkn1, Plec, Ppia, Ppm1e, Ppp2r3c, Prdx3, Prkar1a, Prkar1b, Prkar2a, Prkar2b, Prkca, Prkcd, Prkcz, Prkn, Prkrip1, Prl3d1, Prlr, Prpsap1, Psen1, Psmd10, Pten,
Ptk2b, Ptk6, Ptpn1, Ptpn22, Ptpn5, Ptpn6, Ptprc, Ptprj, Pxn, Pycard, Rap1a, Rap2b, Rap2c, Rapgef2, Rasgrp1, Rassf2, Rb1, Rbl1, Rbl2, Reln, Rgn, Rgs14, Rhoa, Ripk1, Ripk3,
Ror2, Rps6kb1, Rtraf, Sash1, Sdc4, Sesn2, Sez6, Sez6l, Sez6l2, Sfn, Sfrp1, Sfrp2, Sfrp5, Sh3bp5, Shb, Sirt1, Slamf8, Slc11a1, Slc1a1, Smg8, Smyd3, Snx9, Socs4, Socs5, Spatc1l,
Spdya, Spdye4a, Spry1, Spry2, Spry4, Src, Srcin1, Stil, Stk11, Stk38, Stox1, Strada, Stradb, Syap1, Syk, Tab1, Tab2, Taf7, Taok3, Tcl1, Tead1, Tfap4, Thy1, Tiam1, Tigar,
Tirap, Tlr1, Tlr4, Tlr6, Tm9sf5, Tnf, Tnfrsf4, Tom1l1, Tpd52l1, Tpx2, Traf2, Traf4, Traf6, Trib1, Trib2, Trib3, Trp73, Trpt1, Tsacc, Tsc1, Tsc2, Tsg101, Tspyl2, Ubash3b, Ucn,
Unc119, Uvrag, Vangl2, Vegfc, Vldlr, Vps25, Wdr24, Wdr59, Wee2, Wnk1, Wnk4, Wnt3a, Wnt5a, Zeb2, Zfp622, Zfp91, Zfyve28, Zgpat
